# iridocyclitis

Organism: Danio rerio
Source: Alliance of Genome Resources disease annotations
Evidence codes: IEA electronic annotation

Acute or chronic inflammation of the iris and ciliary body characterized by exudates into the anterior chamber, discoloration of the iris, and constricted, sluggish pupil. Symptoms include radiating pain, photophobia, lacrimation, and interference with vision.

Associated genes (7):
- mhc2dab (major histocompatibility complex class II DAB gene): implicated via orthology, IEA based on HLA-DQB1 (Hsa)
- mhc2dgb (major histocompatibility complex class II DGB gene): implicated via orthology, IEA based on HLA-DQB1 (Hsa)
- mhc2dbb (major histocompatibility complex class II DBB gene): implicated via orthology, IEA based on HLA-DQB1 (Hsa)
- cd28 (CD28 molecule): implicated via orthology, IEA based on CTLA4 (Hsa)
- icam3 (intercellular adhesion molecule 3): implicated via orthology, IEA based on ICAM1 (Hsa)
- mhc2dcb (major histocompatibility complex class II DCB gene): implicated via orthology, IEA based on HLA-DQB1 (Hsa)
- mhc2d8.45b1 (major histocompatibility complex class II d8.45b1): implicated via orthology, IEA based on HLA-DQB1 (Hsa)

Identifier: DOID:9383
Synonyms: heterochromic cyclitides; heterochromic cyclitis; iridocyclitides; primary iridocyclitis
Parent terms: is a anterior uveitis; is a iris disease
